# ZNF677 (zinc finger protein 677)

Organism: Homo sapiens
Source: DoRothEA, low-confidence levels D and E
Confidence scale: A (highest, curated) to E (lowest, predicted from motifs or co-expression)

Confidence E, positive mode of regulation (122):
- FBXL4 (F-box and leucine rich repeat protein 4)
- ZZZ3 (zinc finger ZZ-type containing 3)
- PCMTD2 (protein-L-isoaspartate (D-aspartate) O-methyltransferase domain containing 2)
- LANCL1 (LanC like glutathione S-transferase 1)
- HELZ (helicase with zinc finger)
- ZMYND11 (zinc finger MYND-type containing 11)
- ZNF549 (zinc finger protein 549)
- STAG2 (STAG2 cohesin complex component)
- ICE2 (interactor of little elongation complex ELL subunit 2)
- PTAR1 (protein prenyltransferase alpha subunit repeat containing 1)
- RBMS2 (RNA binding motif single stranded interacting protein 2)
- FER (FER tyrosine kinase)
- ZNF354C (zinc finger protein 354C)
- RAB11FIP2 (RAB11 family interacting protein 2)
- PCNP (PEST proteolytic signal containing nuclear protein)
- DNAJC18 (DnaJ heat shock protein family (Hsp40) member C18)
- SMAD9 (SMAD family member 9)
- ZNF569 (zinc finger protein 569)
- THAP6 (THAP domain containing 6)
- ZNF737 (zinc finger protein 737)
- GNPDA2 (glucosamine-6-phosphate deaminase 2)
- ALG10B (ALG10 alpha-1,2-glucosyltransferase B)
- PRP4K (pre-mRNA processing factor kinase PRP4K)
- CREB1 (cAMP responsive element binding protein 1)
- PPP1R12A (protein phosphatase 1 regulatory subunit 12A)
- ZDHHC17 (zDHHC palmitoyltransferase 17)
- FAM13C (family with sequence similarity 13 member C)
- CEP68 (centrosomal protein 68)
- GABPA (GA binding protein transcription factor subunit alpha)
- ZNF665 (zinc finger protein 665)
- ZNF322 (zinc finger protein 322)
- PNISR (PNN interacting serine and arginine rich protein)
- PYGO1 (pygopus family PHD finger 1)
- LATS1 (large tumor suppressor kinase 1)
- SMAD4 (SMAD family member 4)
- YTHDC1 (YTH N6-methyladenosine RNA binding protein C1)
- CEP120 (centrosomal protein 120)
- EPC1 (enhancer of polycomb 1)
- UBN2 (ubinuclein 2)
- ZNF418 (zinc finger protein 418)
- SMAD5 (SMAD family member 5)
- ZNF528 (zinc finger protein 528)
- RFX3 (regulatory factor X3)
- ZNF610 (zinc finger protein 610)
- MLLT10 (MLLT10 histone lysine methyltransferase DOT1L cofactor)
- ZNF415 (zinc finger protein 415)
- ZNF461 (zinc finger protein 461)
- WDR48 (WD repeat domain 48)
- CCDC66 (coiled-coil domain containing 66)
- PHIP (PHIP subunit of CUL4-Ring ligase complex)
- MBOAT2 (membrane bound glycerophospholipid O-acyltransferase 2)
- ZNF829 (zinc finger protein 829)
- ZNF347 (zinc finger protein 347)
- PCM1 (pericentriolar material 1)
- KCTD3 (potassium channel tetramerization domain containing 3)
- ZNF615 (zinc finger protein 615)
- ZNF525 (zinc finger protein 525)
- TAF1 (TATA-box binding protein associated factor 1)
- ZNF790 (zinc finger protein 790)
- ZNF649 (zinc finger protein 649)
- MICU3 (mitochondrial calcium uptake 3)
- GNB4 (G protein subunit beta 4)
- RNF38 (ring finger protein 38)
- MTX3 (metaxin 3)
- ZNF667 (zinc finger protein 667)
- ZC3H6 (zinc finger CCCH-type containing 6)
- ZNF25 (zinc finger protein 25)
- ZNF229 (zinc finger protein 229)
- TTBK2 (tau tubulin kinase 2)
- CILK1 (ciliogenesis associated kinase 1)
- MBTD1 (mbt domain containing 1)
- ZNF626 (zinc finger protein 626)
- PABPC5 (poly(A) binding protein cytoplasmic 5)
- TUBE1 (tubulin epsilon 1)
- ZNF382 (zinc finger protein 382)
- ZBTB44 (zinc finger and BTB domain containing 44)
- MARF1 (meiosis regulator and mRNA stability factor 1)
- APPBP2 (amyloid beta precursor protein binding protein 2)
- FMR1 (fragile X messenger ribonucleoprotein 1)
- ANKAR (ankyrin and armadillo repeat containing)
- ZNF148 (zinc finger protein 148)
- BRD10 (bromodomain containing 10)
- ZNF227 (zinc finger protein 227)
- AKAP11 (A-kinase anchoring protein 11)
- CTDSPL2 (CTD small phosphatase like 2)
- CASP8AP2 (caspase 8 associated protein 2)
- SPATA6 (spermatogenesis associated 6)
- SMURF2 (SMAD specific E3 ubiquitin protein ligase 2)
- SPIN1 (spindlin 1)
- CDADC1 (cytidine and dCMP deaminase domain containing 1)
- GPALPP1 (GPALPP motifs containing 1)
- ZNF426 (zinc finger protein 426)
- FAM8A1 (family with sequence similarity 8 member A1)
- KLHL28 (kelch like family member 28)
- NHLRC2 (NHL repeat containing 2)
- RUNX1T1 (RUNX1 partner transcriptional co-repressor 1)
- GATAD1 (GATA zinc finger domain containing 1)
- SGCE (sarcoglycan epsilon)
- CEP44 (centrosomal protein 44)
- ZNF585A (zinc finger protein 585A)
- VPS13C (vacuolar protein sorting 13 homolog C)
- PURA (purine rich element binding protein A)
- ZC2HC1A (zinc finger C2HC-type containing 1A)
- ZNF568 (zinc finger protein 568)
- ZFP28 (ZFP28 zinc finger protein)
- ZNF470 (zinc finger protein 470)
- DPY19L4 (dpy-19 like 4)
- ZNF84 (zinc finger protein 84)
- CEP112 (centrosomal protein 112)
- KATNAL1 (katanin catalytic subunit A1 like 1)
- MINDY2 (MINDY lysine 48 deubiquitinase 2)
- SP4 (Sp4 transcription factor)
- ZNF543 (zinc finger protein 543)
- SENP7 (SUMO specific peptidase 7)
- RUFY2 (RUN and FYVE domain containing 2)
- ZNF880 (zinc finger protein 880)
- ZNF197 (zinc finger protein 197)
- SPOPL (speckle type BTB/POZ protein like)
- CRBN (cereblon)
- ZNF471 (zinc finger protein 471)
- ZNF397 (zinc finger protein 397)
- ELF2 (E74 like ETS transcription factor 2)
